Relations of Homo sapiens SERPINA10 in curated interaction databases, through Pathway Commons

SERPINA10 interacts with ACSM5 (BioGRID) [PMID 33961781]; CD300E (BioGRID) [PMID 33961781]; CPM (BioGRID) [PMID 33961781]; DLK2 (BioGRID) [PMID 33961781]; EMC9 (BioGRID) [PMID 33961781]; F10 (IntAct/HPRD) [PMID 9689066, 20427285]; FAM20C (IntAct) [PMID 22582013]; GUCA1C (BioGRID) [PMID 33961781]; HNF1A (BIND) [PMID 14988562]; HNF4A (BIND) [PMID 14988562]; HSPA13 (BioGRID) [PMID 33961781]; HSPA5 (BioGRID) [PMID 33961781]; MIA2 (IntAct/BioGRID) [PMID 28514442, 33961781]; MIA3 (IntAct/BioGRID) [PMID 28514442, 33961781]; NADK (BioGRID) [PMID 33961781]; PIAS3 (BioGRID) [PMID 21988832]; PLAT (IntAct/BioGRID) [PMID 28514442, 33961781]; PROZ (IntAct) [PMID 20427285]; PSMB7 (BioGRID) [PMID 18768472]; RGS2 (IntAct/BioGRID) [PMID 28514442, 33961781]; TRPT1 (BioGRID) [PMID 33961781].